ribosome disassembly
Rattus norvegicus, Gene Ontology annotations

The disaggregation of a ribosome into its constituent components; includes the dissociation of ribosomal subunits.

Identifier: GO:0032790
Parent terms: is a organelle disassembly
Child terms with annotated genes: rescue of stalled cytosolic ribosome (36)
Aspect: biological process
Evidence codes: IBA biological aspect of ancestor; IEA electronic annotation; ISO sequence orthology; ISS sequence or structural similarity

Genes annotated directly (8):
- Pelo (pelota mRNA surveillance and ribosome rescue factor): involved in, ISS; IEA; ISO
- Trip4 (thyroid hormone receptor interactor 4): involved in, ISO
- Eif2d (eukaryotic translation initiation factor 2D): involved in, ISO
- Mrrf (mitochondrial ribosome recycling factor): involved in, ISS; IBA; IEA; ISO
- Gfm2 (GTP dependent ribosome recycling factor mitochondrial 2): involved in, IEA; ISS; IBA; ISO
- Gtpbp6 (GTP binding protein 6): involved in, ISO
- Rnf10 (ring finger protein 10): involved in, ISS; IEA; ISO
- Ufsp2 (UFM1-specific peptidase 2): involved in, ISS; IEA; ISO

Genes annotated directly: involved in, IEA; ISO (5):
Abce1, Ascc2, Ddrgk1, Denr, Mtif3

Genes annotated directly: involved in, ISS; ISO (5):
- Ascc3 (activating signal cointegrator 1 complex subunit 3)
- Cdk5rap3 (CDK5 regulatory subunit associated protein 3)
- Hbs1l (HBS1-like translational GTPase)
- Mcts1 (MCTS1, re-initiation and release factor)
- Ufl1 (Ufm1-specific ligase 1)

Further genes annotated to more specific terms (26):
- Nemf (nuclear export mediator factor)
- AABR07064719.2
- Zfp598 (zinc finger protein 598)
- Trnt1 (tRNA nucleotidyl transferase 1)
- Ltn1 (listerin E3 ubiquitin protein ligase 1)
- Saysd1 (SAYSVFN motif domain containing 1)
- Rack1 (receptor for activated C kinase 1)
- Gigyf2 (GRB10 interacting GYF protein 2)
- Gtpbp2 (GTP binding protein 2)
- Rnf25 (ring finger protein 25)
- Mtrfr (mitochondrial translation release factor in rescue)
- Mtres1 (mitochondrial transcription rescue factor 1)
- Skic3 (SKI3 subunit of superkiller complex)
- Rchy1 (ring finger and CHY zinc finger domain containing 1)
- Mrpl58 (mitochondrial ribosomal protein L58)
- Klhdc10 (kelch domain containing 10)
- Elac1 (elaC ribonuclease Z 1)
- Skic8 (SKI8 subunit of superkiller complex)
- Ptrh1 (peptidyl-tRNA hydrolase 1 homolog)
- Eif4e2 (eukaryotic translation initiation factor 4E family member 2)
- Rnf14 (ring finger protein 14)
- Skic2 (SKI2 subunit of superkiller complex)
- Gcn1 (GCN1 activator of EIF2AK4)
- Ankzf1 (ankyrin repeat and zinc finger peptidyl tRNA hydrolase 1)
- Usp10 (ubiquitin specific peptidase 10)
- Tcf25 (TCF25 ribosome quality control complex subunit)
